regulation of basement membrane organization
Caenorhabditis elegans, Gene Ontology annotations

Any process that modulates the frequency, rate or extent of the assembly, disassembly or arrangement of constituent parts of the basement membrane.

Identifier: GO:0110011
Parent terms: is a regulation of extracellular matrix organization
Regulates: regulates basement membrane organization
Aspect: biological process
Evidence codes: IGI genetic interaction; IMP mutant phenotype

Genes annotated directly (7):
- ctg-1 (Protein ctg-1): involved in, IMP PMID:27661254
- lag-2 (Protein lag-2): involved in, IMP PMID:27661254
- lin-12 (lin-12/Notch intracellular domain): involved in, IMP PMID:27661254
- lin-29 (C2H2-type domain-containing protein;Zinc finger transcription factor lin-29): involved in, IGI with ctg-1 PMID:27661254; IMP PMID:27661254
- pifk-1B (Phosphatidylinositol 4-kinase beta): involved in, IMP PMID:27661254
- pxn-2 (Peroxidasin homolog pxn-2): involved in, IMP PMID:29440357
- sel-12 (Presenilin sel-12): involved in, IMP PMID:27661254
